GO term: peptidyl-cysteine S-nitrosylation
Species: Gallus gallus
Database: Gene Ontology annotations
Description: The covalent addition of a nitric oxide (NO) group to the sulphur (S) atom of a cysteine residue in a protein, to form peptidyl-S-nitrosyl-L-cysteine.
Identifier: GO:0018119
Synonyms: protein S-nitrosylation; S-nitrosylation
Parent terms: is a protein nitrosylation
Child terms with annotated genes: peptidyl-cysteine S-trans-nitrosylation (1)
Aspect: biological process
Evidence codes: ISS sequence or structural similarity

Genes annotated directly (1):
- NOS2 (nitric oxide synthase 2): involved in, ISS

Further genes annotated to more specific terms (1):
- GAPDH (glyceraldehyde-3-phosphate dehydrogenase)
